filamentous growth of a population of unicellular organisms
Candida albicans SC5314, Gene Ontology annotations

The process in which a group of unicellular organisms grow in a threadlike, filamentous shape.

Identifier: GO:0044182
Parent terms: is a filamentous growth
Child terms with annotated genes: filamentous growth of a population of unicellular organisms in response to heat (19); filamentous growth of a population of unicellular organisms in response to starvation (209); filamentous growth of a population of unicellular organisms in response to chemical stimulus (39); filamentous growth of a population of unicellular organisms in response to pH (73); filamentous growth of a population of unicellular organisms in response to biotic stimulus (252); growth of unicellular organism as a thread of attached cells (51)
Aspect: biological process
Evidence codes: IGI genetic interaction; IMP mutant phenotype

Genes annotated directly (160):
- SWI1: acts upstream of or within, IMP PMID:12581351; IMP PMID:16647065
- CLN3: acts upstream of or within, IMP PMID:15643065
- DSE1: acts upstream of or within, IMP PMID:21760783
- RAD52: acts upstream of or within, IMP PMID:16468988; IMP PMID:20206282
- NOT3: acts upstream of or within, IMP PMID:14500538
- PMT4: acts upstream of or within, IMP PMID:15659169
- RAS1: acts upstream of or within, IMP PMID:11722734
- BRG1 (GATA-type transcription factor BRG1): acts upstream of or within, IMP PMID:22276126
- DFG16: acts upstream of or within, IMP PMID:15879523
- SSB1 (Hsp70 family ATPase): acts upstream of or within, IMP PMID:20571955
- SHP1: acts upstream of or within, IMP PMID:22542681
- UBI4: acts upstream of or within, IMP PMID:12742065
- PIKA: acts upstream of or within, IGI with CGD:CAL0000202032 PMID:26124136
- RIM20: acts upstream of or within, IMP PMID:15590834; IMP PMID:20375342
- URA3: acts upstream of or within, IMP PMID:15817775
- CHS7: acts upstream of or within, IMP PMID:16079341
- VPS1: acts upstream of or within, IMP PMID:18296085
- SSK1: acts upstream of or within, IMP PMID:19542310
- ASG1: acts upstream of or within, IMP PMID:22073120
- UGA32: acts upstream of or within, IMP PMID:22073120
- ACE2 (DNA-binding transcription factor): acts upstream of or within, IMP PMID:15255906
- TEC1: acts upstream of or within, IGI with CGD:CAL0002132 PMID:11533231; IMP PMID:22276126; IMP PMID:12581351
- LPD1: acts upstream of or within, IMP PMID:20571955
- SNF7: acts upstream of or within, IMP PMID:15590834
- CMD1: acts upstream of or within, IMP PMID:15305037
- ROT2 (glucan 1,3-alpha-glucosidase ROT2): acts upstream of or within, IMP PMID:17933909
- BNI1: acts upstream of or within, IMP PMID:16855023
- PHO4: acts upstream of or within, IMP PMID:22253901
- SPT3: acts upstream of or within, IMP PMID:12072450
- CHT2: acts upstream of or within, IMP PMID:16214381
- LIG4: acts upstream of or within, IMP PMID:11119499
- SPA2: acts upstream of or within, IMP PMID:12940995
- HMS1: acts upstream of or within, IMP PMID:22365851
- PEP7 (Pep7p): acts upstream of or within, IMP PMID:17005990
- MAC1: acts upstream of or within, IMP PMID:12581351
- LAC1: acts upstream of or within, IMP PMID:22211636
- RIM8 (Rim8p): acts upstream of or within, IMP PMID:11810234; IMP PMID:20375342
- PDE1: acts upstream of or within, IMP PMID:20558315
- GIN4: acts upstream of or within, IMP PMID:17765684
- HXK1: acts upstream of or within, IMP PMID:23341961; IMP PMID:17139615
- LAG1 (sphingosine N-acyltransferase): acts upstream of or within, IMP PMID:22211636
- PMR1: acts upstream of or within, IMP PMID:15843378
- ERG3: acts upstream of or within, IMP PMID:16436713
- PMT6: acts upstream of or within, IMP PMID:15659169
- MNS1: acts upstream of or within, IMP PMID:17933909
- HMO1: acts upstream of or within, IMP PMID:12581351
- TYE7: acts upstream of or within, IMP PMID:21414038
- CPH1: acts upstream of or within, IMP PMID:22276126; IMP PMID:11722734; IMP PMID:12581351; IMP PMID:10737803; 1 more
- SSU81: acts upstream of or within, IMP PMID:19542310
- CDC42: acts upstream of or within, IMP PMID:16467473
- MSB2: acts upstream of or within, IMP PMID:19542310
- RBD1: acts upstream of or within, IMP PMID:15701792
- HSP90 (Hsp90 family chaperone): acts upstream of or within, IMP PMID:22365851; IMP PMID:22090345
- HOS2: acts upstream of or within, IMP PMID:20485517; IMP PMID:20730094
- CYR1: acts upstream of or within, IMP PMID:11722734; IMP PMID:11694594; IMP PMID:21992526
- SFL2: acts upstream of or within, IMP PMID:21205158; IMP PMID:20023067
- TRX1: acts upstream of or within, IMP PMID:20679492
- STP1: acts upstream of or within, IMP PMID:12581351
- CSR1: acts upstream of or within, IMP PMID:18309267
- SNF6: acts upstream of or within, IMP PMID:29152582
- RTT109: acts upstream of or within, IMP PMID:20080646
- GPA2: acts upstream of or within, IMP PMID:20558315; IMP PMID:12477787; IMP PMID:15673611
- KEL1: acts upstream of or within, IMP PMID:14500538
- SOH1: acts upstream of or within, IMP PMID:22562472
- CHT1: acts upstream of or within, IMP PMID:16214381
- ADE5,7: acts upstream of or within, IMP PMID:17600079
- SNT1: acts upstream of or within, IMP PMID:20485517
- SET3: acts upstream of or within, IMP PMID:20485517
- NOT5: acts upstream of or within, IMP PMID:14500538
- ARG81: acts upstream of or within, IMP PMID:22073120
- RFX2 (Rfx2p): acts upstream of or within, IMP PMID:19252121
- HSP21: acts upstream of or within, IMP PMID:22685587
- FKH2: acts upstream of or within, IMP PMID:12455696
- CDC5: acts upstream of or within, IMP PMID:12581351
- CAALFM_C303670WA: acts upstream of or within, IMP PMID:20730094
- HOG1: acts upstream of or within, IMP PMID:10322006
- SNF2: acts upstream of or within, IMP PMID:16647065
- RAP1: acts upstream of or within, IMP PMID:12706897
- SGS1: acts upstream of or within, IMP PMID:21511048
- DEF1: acts upstream of or within, IMP PMID:17645752; IMP PMID:21512583
- GRF10: acts upstream of or within, IMP PMID:22253901
- VPS4: acts upstream of or within, IMP PMID:15590834
- RAD51: acts upstream of or within, IMP PMID:20206282
- SKO1: acts upstream of or within, IMP PMID:20388546
- ALS3: acts upstream of or within, IMP PMID:22606314
- CRK1: acts upstream of or within, IMP PMID:11073971
- RIM101: acts upstream of or within, IMP PMID:15590834; IMP PMID:14663094; IMP PMID:20375342
- DOA1: acts upstream of or within, IMP PMID:17379712
- SUV3: acts upstream of or within, IMP PMID:14663094
- RSR1: acts upstream of or within, IMP PMID:16002653
- GCN4: acts upstream of or within, IMP PMID:15701793; IMP PMID:22406769
- SFL1: acts upstream of or within, IMP PMID:17715361
- ALS1: acts upstream of or within, IMP PMID:12058169
- PLC1: acts upstream of or within, IMP PMID:16207920
- CAALFM_C503480CA: acts upstream of or within, IMP PMID:22438810
- HGC1: acts upstream of or within, IMP PMID:15071502
- VPS11: acts upstream of or within, IMP PMID:16215175
- GAP1: acts upstream of or within, IMP PMID:12949183
- TRA1: acts upstream of or within, IMP PMID:34849885
- INT1 (Int1p): acts upstream of or within, IMP PMID:9478896
- GLE1: acts upstream of or within, IMP PMID:12581351
- UME6 (Zn(II)2Cys6 transcription factor UME6): acts upstream of or within, IMP PMID:22276126; IMP PMID:19116272; IMP PMID:19054126
- CUP5 (H(+)-transporting V0 sector ATPase subunit c): acts upstream of or within, IMP PMID:23913543
- YHB1: acts upstream of or within, IMP PMID:16030247
- ASH1: acts upstream of or within, IMP PMID:12436263; IMP PMID:12581351
- HST3: acts upstream of or within, IMP PMID:20601951
- RGT1: acts upstream of or within, IMP PMID:17605131; IMP PMID:19249212
- SGT1: acts upstream of or within, IMP PMID:22970302
- CAALFM_C306700CA: acts upstream of or within, IMP PMID:21414038
- CAALFM_C207290WA: acts upstream of or within, IMP PMID:21414038
- TUP1: acts upstream of or within, IMP PMID:12455984; IMP PMID:12060662; IMP PMID:9204892
- PGA1: acts upstream of or within, IMP PMID:20406396
- HST7: acts upstream of or within, IMP PMID:11722734; IMP PMID:12581351; IMP PMID:8917571
- CST20: acts upstream of or within, IMP PMID:11722734; IMP PMID:8917571
- GPR1: acts upstream of or within, IMP PMID:15714240
- SLA2: acts upstream of or within, IMP PMID:11158313
- LMO1: acts upstream of or within, IMP PMID:20444104; IGI with CGD:CAL0002646, CGD:CAL0000480 PMID:20444104
- CDC4: acts upstream of or within, IMP PMID:15814839; IMP PMID:16228290
- CWH41: acts upstream of or within, IMP PMID:17933909
- RIM13: acts upstream of or within, IMP PMID:14663094; IMP PMID:20375342
- MNN2: acts upstream of or within, IMP PMID:16467465
- MCU1: acts upstream of or within, IMP PMID:25626172
- PLD1: acts upstream of or within, IMP PMID:11283284
- RFG1: acts upstream of or within, IMP PMID:11259598; IMP PMID:12060662
- MDS3: acts upstream of or within, IMP PMID:14663094
- PHR1: acts upstream of or within, IMP PMID:10974097; IMP PMID:20375342
- WAL1: acts upstream of or within, IMP PMID:16215178; IMP PMID:17139615
- WOR1: acts upstream of or within, IMP PMID:12581351
- DFG5: acts upstream of or within, IMP PMID:12912894
- PIKALPHA: acts upstream of or within, IGI with CGD:CAL0000190377 PMID:26124136
- GAL10: acts upstream of or within, IMP PMID:17178245
- PGA13: acts upstream of or within, IMP PMID:22343036
- STD1: acts upstream of or within, IMP PMID:19249212
- GPI19: acts upstream of or within, IMP PMID:20576690
- ALO1: acts upstream of or within, IMP PMID:11349062
- HAP5: acts upstream of or within, IMP PMID:16215174
- HGT4: acts upstream of or within, IMP PMID:17030998
- PPG1 (putative serine/threonine-protein kinase): acts upstream of or within, IMP PMID:25326520
- OSH3: acts upstream of or within, IMP PMID:17082746
- MCM1 (transcription factor): acts upstream of or within, IMP PMID:12581351
- ESA1: acts upstream of or within, IMP PMID:23355007
- SSN6: acts upstream of or within, IMP PMID:12581357
- ADA2: acts upstream of or within, IMP PMID:19666778
- RAC1: acts upstream of or within, IMP PMID:16467473
- BMH1: acts upstream of or within, IMP PMID:15549319; IMP PMID:15184577
- PCL5: acts upstream of or within, IMP PMID:15701793
- HSL1: acts upstream of or within, IMP PMID:15659158
- EFG1: acts upstream of or within, IMP PMID:11722734; IMP PMID:12581351; IMP PMID:16267276; IMP PMID:11290709; 2 more
- SCH9: acts upstream of or within, IMP PMID:14663094
- CYC3: acts upstream of or within, IMP PMID:9786186
- SNF1: acts upstream of or within, IMP PMID:9393775
- FLO8: acts upstream of or within, IMP PMID:16267276; IMP PMID:22621896
- IFU5: acts upstream of or within, IMP PMID:31736226
- CEK1: acts upstream of or within, IGI with CGD:CAL0005436, CGD:CAL0001810 PMID:9596738
- GCN5: acts upstream of or within, IMP PMID:25656079
- CMP1: acts upstream of or within, IMP PMID:12753189
- CAALFM_C601220CA: acts upstream of or within, IMP PMID:20485517
- CPH2 (Cph2p): acts upstream of or within, IMP PMID:12581351; IMP PMID:11533231
- YAK1: acts upstream of or within, IMP PMID:18321992
- SNF5: acts upstream of or within, IMP PMID:12581351

Shown not to apply (1):
- HWP1 (adhesin factor HWP1): acts upstream of or within, IMP PMID:15817775

Further genes annotated to more specific terms (286):
ADR1, AFT2, AHR1, APM1, APM4, ARC40, ARP2, ASC1, BIG1, BNA4, BNI4, BRE1, BUD20, CAALFM_C103870CA, CAALFM_C105980WA, CAALFM_C110710CA, CAALFM_C110880WA, CAALFM_C111120CA, CAALFM_C205770WA, CAALFM_C302290WA, CAALFM_C302760CA, CAALFM_C307670WA, CAALFM_C500800CA, CAALFM_C505510CA, CAALFM_C602980CA,
CAALFM_CR06920WA, CAALFM_CR07570WA, CAALFM_CR08430WA, CAS4, CAT1, CAT8, CBK1, CCN1, CCR4, CCT8, CDC10, CDC11, CDC14, CDC19, CDC24, CDC39, CDC53, CDS1, CEK2, CHK1, CHO1, CLA4, CRZ1, CSC25, CSH3,
CSI2, CTA4, CTN3, CWT1, CZF1, DAC1, DCK1, DCK2, DDR48, DFI1, DIP2, DYN1, ECM22, ECM25, ECM29, ECM33, ECM4, EDC3, EFH1, EIS1, ENO1, ENP1, ERG1, ERG13, ERG24,
ERG5, ESC4, ESS1, FAB1, FCR1, FCY2, FET34, FGR10, FGR12, FGR13, FGR14, FGR15, FGR16, FGR17, FGR18, FGR2, FGR22, FGR23, FGR24, FGR27, FGR28, FGR29, FGR3, FGR32, FGR34,
FGR37, FGR38, FGR39, FGR41, FGR46, FGR47, FGR50, FGR51, FGR6-10, FGR6-3, FGR6-4, GCN2, GDA1, GIR2, GLN3, GOA1, GPI7, GRR1, GUP1, HAL9, HDA1, HEX3, HGT1, HGT12, HYM1,
IAH1, IMH3, INP51, IPT1, IRS4, KAR3, KEM1, KER1, KEX2, KIC1, KIP4, KRE5, KRE9, LIP5, LYS14, MAL2, MEP2, MHP1, MIR1, MKC1, MLT1, MNN9, MOB2, MP65, MRP2,
MSS11, MSS2, MSS4, MVB12, MYO2, MYO5, NAG1, NBN1, NDH51, NDT80, NIK1, NOC2, NOT4, NRG2, NUP85, OCH1, OLE1, PCL1, PEP8, PFY1, PGA59, PHHB, PHO85, PIN4, PMT1,
PMT2, POB3, POP2, PPR1, PSD1, PSD2, PTC1, PTC8, PUT1, PUT2, PUT3, RAD53, RAS2, RAV2, RBR1, RCK2, RDI1, RGD1, RHB1, RIM21, RIM9, RNR1, ROB1, RPL16A, RPL6,
RPO21, RTA4, RVS161, RVS167, SAC1, SEC3, SEG1, SHA3, SHE3, SIN3, SIT4, SKN7, SLN1, SMC5, SNF4, SNQ2, SOD1, SOG2, SPT5, SPT6, SRG1, SRR1, SRV2, SSU1, SSY1,
STB5, STE13, STE23, STP2, STT4, SUN41, SUR7, TAC1, TCC1, TEA1, TFG1, TOP2, TPI1, TPK1, TPK2, TPS1, TPS2, TSA1, TSA1B, TSC11, TSC2, UBR1, USO5, UTR2, VAC7,
VAC8, VID27, VMA7, VPS16, VPS20, VPS21, VPS22, VPS23, VPS28, VPS34, VPS36, VPS41, VPS52, VRP1, WOR2, YKT6, YPT72, YTM1, YVC1, YVH1, ZCF10, ZCF11, ZCF13, ZCF14, ZCF16,
ZCF17, ZCF2, ZCF27, ZCF29, ZCF3, ZCF30, ZCF39, ZCF5, ZCF7, ZCF8, ZFU2
